Organism: Homo sapiens
Source: Harmonizome dataset HPO Gene-Disease Associations
Set type: phenotype
Association: gene-phenotype associations by mapping disease genes to disease phenotypes
Measurement: association by data aggregation

Genes (34):
ALX3, ANKRD11, B3GLCT, BCOR, CCDC22, CHD7, CTNND2, EFTUD2, EYA1, FGF3, FGFR1, FLNB, GJB2, GJB6, GNAI3, GPC3, HDAC8, IRX5, KDM6A, KIF7, KMT2D, NAA10, POLR1C, POLR1D, SALL1,
SEMA3E, SEMA5A, SF3B4, SIX1, SIX5, TCOF1, UBE3B, VPS13B, WASHC5

Gene set: preauricular skin tag
A rudimentary tag of ear tissue often containing a core of cartilage and located just in front of the auricle (outer part of the ear). (Human Phenotype Ontology, HP_0000384)
Link: http://compbio.charite.de/hpoweb/showterm?id=HP:0000384
